# CTCF GM12870 HG19

Organism: Homo sapiens
Source: ChEA3, ENCODE ChIP-seq library
Content: genes bound by the factor in one ENCODE ChIP-seq experiment

Putative targets (1374):
P2RY2, NAE1, TEX22, ANKRD63, IBA57, ZC3H12D, ABHD15, ARIH1, ILK, PRPF6, MRPL16, TM7SF3, RIMS1, U2AF1, SCAF11, SAMD10, RHOV, CLOCK, ZNF385A, ENDOG, CPNE2, VPS37D, KIF21A, BECN1, DDOST,
DYM, TATDN1, ZNF594, CSRP2, ULK2, CUX1, EAF1, SYNE2, CCDC85A, GUCY1B1, GATB, ZNF268, CTR9, ZNF593, MRPL34, RAB12, CLCF1, KRTCAP2, TAF12, GOLIM4, NDUFA6, NEDD4, NCEH1, PTPRE, FAF2,
DGAT1, HAUS6, FHIP2A, B3GLCT, IFT38, HYAL3, GUSBP1, ICAM1, RBPJL, IKZF3, ZNF843, MUS81, ERP29, CGB2, SCAF8, CPEB3, APOO, NADK2, RPL36A-HNRNPH2, MIR1322, LRRC36, TLCD1, EARS2, UBQLN4, ALKBH2,
MTERF1, ECHDC2, ZNF341, EIF4EBP3, HNRNPUL1, ABCA2, ZNF589, CES3, CIAO3, DRC2, AP2A2, TMEM44, MDP1, PCDHGA11, GDPD1, ZNF525, POLR2H, SGCE, KDM3B, EID2, P4HA1, TMBIM4, SETDB2, RINT1, MED17,
DOC2GP, MIR31HG, RAB24, RRP1, FAM66C, ATAD1, EDN1, TWSG1, COMMD8, EIF3G, CRACR2A, ALG13, ABHD14A-ACY1, TIPARP-AS1, ARMC5, DNLZ, MAP2K7, RPLP0, RAB11A, PPA2, PLCB3, RELT, ITM2C, SNHG20, ENOSF1,
MELTF-AS1, RAB33B, NOB1, LRIF1, NFS1, ZNF607, FLT3LG, IDH1, ZFP64, PDSS2, MYH7B, ZNF266, ZNF568, TOMM22, BRWD3, FRG1, FAM171A2, GDE1, B3GNT7, DPP8, NEK5, SCARA5, ALOXE3, RP9, GTF2F1,
PCDHGB7, RPS4X, FAM78A, SPAG1, SYCP2L, LMBR1L, MINDY2, CISH, ERLIN2, WDR41, ZNF75D, ZNF786, GSTA4, CYB5R4, ALDH5A1, SNX19, ARL2-SNX15, MICAL1, GPN3, RTN4RL2, NSMCE4A, MICAL3, NFKBIL1, IRAK2, MED23,
ZNRF2, PFDN4, PIGH, MREG, NPY1R, BEND3, ITGA3, DTD1, ZFAND4, CD8A, MIR152, LIN54, STIP1, IRF1, STEAP2, NBN, ATMIN, NFU1, PLEKHA8P1, TMBIM1, VAMP1, USP15, PREP, CEBPB, SMPD2,
CDCA8, TUBB2A, PPARD, DENND4B, PKNOX2, INO80D, ZNF425, DUSP11, CASP10, PANK2, SLC39A1, ECE2, SVIP, PSMD1, ARHGDIA, MORF4L2, SNX2, TLR6, USH1G, MET, AARS2, CPSF1, SMAGP, RPL23AP82, PAIP2,
ZSCAN12, STK17B, CSHL1, MIPEP, GYS1, ALCAM, LMTK2, TLR10, SLC35B1, RAB6A, CCZ1, ANKK1, MAPK8IP3, NOXA1, MIR3648-1, DECR1, IVNS1ABP, FGF18, PEG10, RPS3A, EEF2K, TIPRL, NDUFAF4, CT45A1, RPL36,
SEMA3G, SNHG12, CHAC2, DDX47, FLVCR2, BOLA3-DT, PPM1F, ABHD3, SCARNA2, BOLL, INKA2, ATP6V1G2, ZBTB39, SEC62, LAMC1, MRPL23, TRAF6, MAP3K1, R3HCC1, FBXL8, UBE2Q2P1, GCH1, ZNF34, EXOG, VPS18,
FCHSD2, RNF144A, OMA1, PLPP6, OLFML3, KIAA1328, GUK1, VPS36, ANO6, PPM1N, SPEF2, VPS4A, TMEM18, BAIAP2L1, OXR1, YLPM1, RGMB, GAB2, JAK2, SLC33A2, GBA1LP, SCRN2, XTBD1, THAP8, UTP25,
CXCL3, EXT2, BOD1L1, SLC25A51, DHRS13, COG2, MAPT, AP4E1, ZNF180, NDUFB10, SCN3A, RBM10, PARP3, TSLIG3C, RSL24D1, AGBL3, TEX261, RUFY2, FXYD7, NRGN, ALKBH5, KCNJ11, KIF15, PLEKHJ1, S1PR4,
RGPD8, DIAPH1, GEMIN4, RBM19, F2R, MIR4521, FBXW5, IFT46, MAPK1, SLC30A5, CCDC6, RAPGEF3, HMSD, FBXO6, FAM225B, TGM2, METTL2B, TOX4, HIF1AN, IFI6, IZUMO4, UBE2L6, ATG16L2, FRMD3, CT62,
CCDC7, REEP5, NDUFAB1, ZNHIT6, MRFAP1L1, EIF1B-AS1, ANKRD2, LPGAT1, SH3RF1, SMTNL2, ZCCHC4, ZNF783, ARV1, LRRTM3, GMFB, STXBP2, ANKRD18DP, CTPS1, HSDL1, KRI1, API5, ARPC3, FABP5, SIPA1, AGMAT,
SRSF4, INPP5D, SF3A3, CHCHD6, MDM2, CGB1, MPPED2, CCNI2, TBX21, CREM, BCL2L1, CRBN, VPS13C, LXN, TRAPPC5, MRPL51, PXYLP1, HDAC7, STYK1, ISG20, BBS5, BCORP1, TRAM1, NCOR1, STIM2,
NPDC1, AHCY, TRIM46, GSE1, ITGB3, PRDM4, NT5DC1, JADE1, MAP3K10, DHX34, XPR1, GOT2, MND1, RPIA, TEN1-CDK3, TFAM, MIR130A, SERF2, NPPC, TMEM272, WIF1, DMAC2, KMT2E-AS1, TNR, PCDHGA12,
ARL2, FAM162A, NHLRC1, ARHGAP22, EID2B, MRPL38, PRKAA1, PRKCQ, UBA6-DT, BTBD17, RSF1, ANXA2P2, DNMBP, EHD2, INSIG2, SACK1D, RPL10A, TMEM106C, ZNF829, CCDC144BP, DCC, PABPC4, APBA3, IER3, CLTA,
ABHD14A, CCR10, CFAP251, PRPF18, RSPH3, SVIL, RNF150, GPCPD1, TIGD4, ST3GAL5, RPL26, UBE3A, ZBBX, KIF9-AS1, CYP4V2, SETD1A, RPP14, NOM1, CT45A6, MRPS2, SLC61A1, CASP7, DBNDD1, CSK, ADAP1,
PDRG1, PPP2CB, RNF224, HSD3B7, REPS1, DOP1A, COMTD1, CD274, RCAN2, CDC42BPG, LINC00466, ZNF620, RAB14, CBR4, LACTB2, DCTN1, POLR3E, CCDC144A, TTC33, PIGO, MZT2A, UPF1, AMDHD1, SDHAP3, SNAR-G1,
DESI2, CDC42EP4, HIC1, CDC42SE1, PIK3IP1, YKT6, PCP4, LIX1, NMT2, ICA1L, POLR2J2, PDS5B, CBLN2, CORO1C, TPPP3, MIR22, METAP1, DNAJC11, FBXO34, OCRL, ZNF212, SNRPE, DIP2B, FDX1, HTR1E,
MACC1, CAPN1, SLC19A2, ABHD5, MYSM1, CSDE1, PMPCB, INTS1, ZNF772, MS4A15, SLC27A2, CLGN, CA2, MTDH, CILK1, LRRC4C, MTIF3, LUC7L2, FUCA1, PHTF2, MOB3A, ZNF600, SELL, NAA80, KCTD8,
SMARCC2, GPR156, NDUFB7, MKNK2, IL17D, SV2B, GCHFR, APBB2, TYSND1, STARD10, NECAP2, MIF4GD, CDC73, RBM17, PXN, IL12A, UBXN4, ANKRD13D, TCAM1P, RAB2B, CCDC18, NCOA4, FAM133B, ZNF554, TPD52L1,
LSM4, TMEM134, METTL5, RUBCNL, ARL8B, DEFB123, EDAR, SNAPC5, BLTP3A, SIRT4, ZNF25, RPS19, TEN1, LBX2, ZNF22, FXN, ERMN, TBC1D9, EXD3, GFM1, ROMO1, ANAPC2, ZNF611, CLUL1, CRYZ,
PRPF40B, ZC3H7B, SECISBP2L, LSM11, POLM, CD80, CEP120, NHEJ1, MAFG, CYB561D1, ARIH2, ADAMTS17, STOML1, KCNT1, KCTD6, COCH, CGRRF1, GAPVD1, FLRT3, NLE1, TMX4, ARL4A, PRAME, GRIN3B, TTC13,
CIB2, RNF43, SLC25A17, SLC36A1, ANKRD46, UBE3D, SAE1, TMC7, RAI1, POFUT3, KHDC1, RPL38, GGNBP1, CCDC66, GRK2, DIRC3, GJC3, DNM1, TRIB2, FNTB, CADM1, SPG11, PAFAH2, BICDL3P, SCO1,
SPATA20, DEF6, METTL6, SCAP, SUFU, FAM66B, NEURL3, ANP32B, YDJC, MIEN1, NDUFB9, RUFY4, DDX6, DCLRE1B, COL6A4P1, NRG2, WFDC10A, PDS5A, SLC14A2, PIM1, MZT2B, CERCAM, CELF5, HDDC3, NXPH3,
NEK7, STK4, ZNF746, PSMB7, NTAQ1, ELOVL2, EEIG2, MIR3939, GNPDA1, GDF15, PIN1, RND3, CCZ1B, ANKRD6, EPN2, ASB8, KHDRBS3, TCHP, TCF12, RARS1, GSTP1, H4C4, WIPF2, HSD17B6, CAMLG,
HOOK2, NF2, DUSP18, ABCD4, RAB23, ACP2, MIS18BP1, TMEM65, CDK5RAP3, CEP135, MRPS33, PTBP3, SNHG7, ZNF221, OSGEPL1, CRLF3, ATP6V1D, DPY19L1, OCIAD2, GRIK4, RHOT1, TNIK, MIR138-1, GOSR1, ZNF282,
HSBP1L1, KAT5, COG3, FBXO42, MEAF6, CAB39, RPL5, TCTN3, MIR1915, SIAH2, IGFBP4, CCDC127, RGPD5, GATAD1, SCN2A, ADCK5, GLTP, FRS3, MMP17, EMC9, PLCB1, FXR2, EPB41L4A-DT, ZFC3H1, ADPRS,
NAA20, GNPTAB, CAPN7, RBM45, RNF214, FRMD6-AS1, EMB, BANK1, DNAJC22, SLC16A14, LPIN3, KAT2B, EIF4E2, SRXN1, KLHDC9, ABCA3, ZBTB11, IL6R, PGAM1, SLC25A48, ZNF398, CHRNA7, CAPZA2, TCERG1, RPP40,
YTHDF2, FAM50B, CCDC59, OXTR, ATM, ATG16L1, LIN7B, UTP23, CABP1, ERBB3, YME1L1, HAUS7, APBB1IP, SRGAP3, CFAP52, PSMG4, TNFRSF11A, EXOSC6, MELTF, PDZD9, RNF141, EIF5B, RAB3IP, ATXN7L1, ANKRD31,
SIRT5, ARHGEF16, LZTS2, RBM48, PCCB, STAG1, CORO2A, TRAK2, DNMT3A, EMID1, DENR, C1R, PIGC, TMEM106A, POLR3B, TTC7B, COG8, HACL1, B4GALNT1, SGPL1, MARVELD2, ZNF765, TAFA2, TMEM185B, RNU4ATAC,
DET1, CNPY1, ALPL, MCM3AP-AS1, CUL5, SFMBT1, ZDHHC6, IGBP1, ACCS, N4BP2, BNIP1, RFFL, PRRC2C, COX7B, STAG3L4, NBPF10, RRS1, MAML2, ANKRD10, NOP10, TPH2, PTGS2, SNAR-H, PUS7L, XYLB,
PBLD, CAB39L, SNHG11, CCDC83, FBXO4, TP53I11, TNFRSF21, NLRX1, EIF4EBP1, SYN1, TAF15, LIMK2, NIP7, ADORA2B, MAT2A, IQGAP2, AZI2, NTRK2, FLNB, RPL7L1, BDH2, HINT3, SSNA1, TMEM179B, DDX20,
CNNM4, AGAP2, H3C2, PPP6C, MIR3185, SOCS2, PLXNB3, SPRYD7, QSER1, UBE2O, C2CD4A, RP9P, ERMP1, ZDHHC18, KCTD19, ADAM17, C1QL4, HS1BP3, COQ10A, EXTL3, ASNSD1, MAP6D1, PCNX1, MAP3K5, PAK6,
SNRPD1, RHOC, GSS, CUTC, SLC25A37, ROR2, CATSPERG, UBR2, TRIM47, ANKRD39, PDE4A, B3GALT4, WDR33, PSMD3, PIK3AP1, MAP2, NOL9, DOCK6, MDN1, POLR2J4, GGACT, TAF1C, UBFD1, ABCA15P, NAPB,
POU2F1, DPH7, PSMC3IP, PSMB4, SEC14L1, ABLIM3, GFI1, PCDHGA4, SARAF, UQCRC1, RETREG2, RERG, CLTB, ZNF638, SRRM3, MMP10, TBX1, EIF1B, REEP4, FGF9, IRAK4, TIMP2, PRMT6, VPS13D, TP53,
IRF9, ADAMTSL5, PRSS30P, PIERCE2, NT5C, WRNIP1, PARP2, SLC25A4, RADIL, ZNF555, ODAD1, METTL2A, ETS2, HTR7, USP2, IRAG1-AS1, DCAF17, ATP6V0D1, STEAP1B, TMCO6, KPTN, LMBRD1, MARS1, HEXIM2, CALB2,
SLC25A44, USP25, OS9, MIR449C, RHOT2, NDUFB11, TOMM7, TPST1, ACTR3C, RALGAPA1, CYRIB, CSPP1, SH3BGRL3, SPOCK1, CCPG1, RGS9, GAA, NOC3L, SLC29A3, RPL11, ZNF354A, PLK2, RNF216, ZNF691, ITGA10,
SRSF9, DDX46, TIMCC, SGTA, COIL, AGAP2-AS1, ANKRD52, RIF1, UBTD2, RSAD1, SNX18, CDS2, NIPBL, AMFR, FASN, FTSJ3, LMO1, MB, POLR3A, NPR1, RUBCN, SLC15A4, NUS1, SPECC1, ESCO1,
TMEM219, CREB3L4, ZBTB33, LRRC71, RWDD3, EIF2D, FITM2, CISD3, BCAS4, SDC1, SLC25A22, CDC25B, ATN1, ROM1, RASGRP1, NASP, ZDHHC1, FAM225A, VPS45, RAB1A, CDC37L1, GRAMD1C, NUDT17, RRAGA, ARSA,
RPS20, DAGLA, USP4, CPNE4, FBXO43, RNLS, POLR2C, AAAS, DTWD2, TSFM, BTD, FRA10AC1, CCDC149, ATAD2B, EXOSC3, PAXBP1, ESS2, KCNH1, KCTD18, PEX1, VIRMA, POLR1F, PES1, F5, ANTXR1,
SBDS, ALG5, SYS1, OVCA2, RMDN1, ADSS2, CARM1, CPLANE2, PSMD5, TM2D3, VTI1A, CHD9, TTC31, RAD51D, MAP4K5, BACE2, NR2C1, EIF2B4, ZNHIT2, AGO1, ODAD3, SNX17, SYCE3, PTPN9, HLCS,
PKN3, ZRANB2, RPRM, SAAL1, SORL1, DYNLL1, DHRS7, MIR148A, KIFBP, FANCI, PPIF, UBA6, NCKAP1, GUCY2EP, TDRD7, SLC60A2, RPL26L1, WDR70, PARM1, THBS1, TOR2A, OR2L13, ZNF219, GLB1L3, UBAC1,
SNAR-G2, ABR, ALAD, PRTFDC1, MLLT11, CAMK2D, PHLDA1, PHAX, EFHD1, PNPLA4, MAP2K1, RBM15B, FIBP, CFAP58, STRADB, PRKAG1, BIRC2, PRDM1, SLC37A4, IER2, MYO18A, BOLA3, AGFG1, TAB1, TPR,
C1RL, ESPL1, TRPC4AP, SH3GLB1, RPGR, RGS7BP, GALT, JDP2, SLC35B2, SPOCD1, STAG2, PPIL6, NEDD4L, ULK3, VPS8, BCRP2, NDUFV1, GALNT4, TMEM221, MOB3B, HM13, CTCF, MIR100HG, UCK2, SKIL,
MIR663A, KDELR1, FCHO2, HSPA2, CST9, PRKAB2, PFKFB2, SFRP4, EOMES, SRP9, MAPKAPK3, POLR2D, NABP2, NUDT22, MTMR6, ZFP36L1, SERPINB9, NOL11, ZBTB45, ATP5ME, TMOD4, PRR23B, CLDN1, GRPR, EI24,
PTPRU, CNEP1R1, ZNF256, RABGGTA, MOB1B, CSNK1A1, NOL7, PSMD11, MIR150, TUBBP5, PCTP, RAB21, KIFAP3, RNF7, LCN8, KIAA1143, AANAT, MRPL39, KHK, COL8A2, SCNN1G, PARL, TTLL12, DHX8, TACR1,
ACAD11, DEF8, TOMM20L, SYNM, PRELID1, MIR330, SUGT1P3, POM121L2, THAP2, CLU, RRP8, SPR, PINK1, AQR, MIR153-1, FADS1, CCBE1, PCDHB10, SSBP1, PCDHGC3, MCM10, EPRS1, MIR614, TUFM, HECTD2,
PCNA, COX15, SLC37A3, RNF39, SCO2, BCAR3, KIZ, MAPK14, CNIH1, SULF2, KMT2E, TBX6, TCN2, NMUR1, CRYBB2P1, MED4, C1QBP, SLC25A15, IPO9, AP4B1, CATSPERD, ZC3H13, ACOT13, PALM3, CAPRIN2,
ZNF559-ZNF177, SRSF3, HSF2, FYN, DYNC2H1, GTPBP10, STEAP1, ACTB, NCBP2, PRSS50, NCKIPSD, MRPL58, MCIDAS, CCR1, TMED5, SNORA17A, ZNF767P, GLIPR1L2, MTHFD1L, CCDC142, HIBCH, ANKRD20A5P, PSMD6, RMRP, GPR160,
TXNRD1, MEST, FGFR4, TLL2, SNORD32A, DDX18, TRPT1, ACKR3, SNX10, ITPRID2, MIR4697, RNF146, PPP1R14A, MMAA, HCG11, ATP7A, UTP6, CHD1L, TOMM6, MAPKBP1, RNF216P1, MTMR9, SIRAL2, INSYN2B, ZC3H7A,
NPHP3-AS1, ELAPOR2, SMARCD1, TPGS2, FXR1, PCDHGA2, PDK2, SH3GL1, EHD1, ZNF417, RAPGEF6, MAPK1IP1L, PCDHGB1, EXD1, ELL3, PTPN18, AHCYL1, MORC2-AS1, HS3ST1, FAM201A, HPD, STAM2, MILIP, CAMK4, MLNR,
STAU2, CEMIP2, OTUD3, GUSBP4, RASD1, NCKAP1L, GGT7, NUP43, LRRC59, RPL36A, NSG2, INPP5E, TAMM41, TCL1A, RPS15, TTLL4, STXBP3, PIP5K1C, TAF1B, CELF1, ESAM, TTC5, TALDO1, ABCA17P
